Organism: Homo sapiens
Source: Harmonizome dataset HMDB Metabolites of Enzymes
Set type: metabolite
Association: protein-metabolite associations by manual literature curation
Measurement: association by literature curation

Genes (34):
P4HB, PLB1, LIPF, SLC27A1, DGAT2, LPL, CES1, CD36, CPT2, MTTP, LIPE, PNLIPRP1, LIPG, DGAT1, CETP, MOGAT2, PNPLA3, APOB, PNPLA4, CEL, APOA1, MGLL, PNLIPRP2, CPT1A, MOGAT1,
APOA5, APOC3, APOA4, APOE, MOGAT3, LIPA, LIPC, CPT1B, PNLIP

Gene list: TG(16:0/20:3n6/18:2(9Z,12Z))
Link: http://www.hmdb.ca/metabolites/HMDB44346
